regulation of calcineurin-mediated signaling
Homo sapiens, Gene Ontology annotations

Any process that modulates the frequency, rate or extent of calcineurin-mediated signaling.

Identifier: GO:0106056
Parent terms: is a regulation of calcium-mediated signaling
Regulates: regulates calcineurin-mediated signaling
Child terms with annotated genes: regulation of calcineurin-NFAT signaling cascade (34); negative regulation of calcineurin-mediated signaling (12); positive regulation of calcineurin-mediated signaling (20)
Aspect: biological process
Evidence codes: ISS sequence or structural similarity

Genes annotated directly (1):
- SLC8A2 (solute carrier family 8 member A2): acts upstream of, ISS (occurs in CA1 field of hippocampus)

Further genes annotated to more specific terms (34):
ACTN3, AKAP5, AKAP6, ATP2B4, C10orf71, CAMTA1, CHERP, CHP1, CHP2, CIB1, CLEC7A, DYRK2, EFHB, FHL2, GSK3B, HOMER2, HOMER3, IGF1, LACRT, LMCD1, MYOZ1, MYOZ2, PLCG2, PPP3CA, PPP3CB,
PPP3CC, PPP3R1, PPP3R2, PRNP, PTBP1, RCAN1, SLC9A1, SPPL3, TNF
